# negative regulation of eosinophil degranulation

Organism: Sus scrofa
Source: Gene Ontology annotations
Aspect: biological process
Evidence codes: IEA electronic annotation

Any process that stops, prevents, or reduces the rate of eosinophil degranulation.

Genes annotated directly (1):
- CCR2 (C-C motif chemokine receptor 2): involved in, IEA

Identifier: GO:0043310
Synonyms: down regulation of eosinophil degranulation; down-regulation of eosinophil degranulation; downregulation of eosinophil degranulation; negative regulation of eosinophil granule exocytosis
Parent terms: is a negative regulation of myeloid leukocyte mediated immunity; is a negative regulation of leukocyte degranulation; is a regulation of eosinophil degranulation; is a negative regulation of immune response
Regulates: negatively regulates eosinophil degranulation
